filopodium assembly
Homo sapiens, miEAA, miRPathDB GO Biological process mature

microRNAs (6):
hsa-miR-133b hsa-miR-184 hsa-miR-206 hsa-miR-29a-3p hsa-miR-29b-3p hsa-miR-376c-3p
